Organism: Rattus norvegicus
Source: miRDB v6.0
Method: targets predicted by MirTarget, scored from 50 to 100; a score above 80 is most likely real

Predicted targets, score 80 to 90 (46):
- Manbal (mannosidase beta like)
- Mfn2 (mitofusin 2)
- Rhot1 (ras homolog family member T1)
- Piwil1 (piwi-like RNA-mediated gene silencing 1)
- Ctbp2 (C-terminal binding protein 2)
- Sorcs2 (sortilin-related VPS10 domain containing receptor 2)
- Ap2a2 (adaptor related protein complex 2 subunit alpha 2)
- Ppp4r3a (protein phosphatase 4, regulatory subunit 3A)
- Cep43 (centrosomal protein 43)
- Gypc (glycophorin C)
- Glud1 (glutamate dehydrogenase 1)
- Srsf9 (serine and arginine rich splicing factor 9)
- Wsb1 (WD repeat and SOCS box-containing 1)
- Kif3b (kinesin family member 3B)
- Arhgef7 (Rho guanine nucleotide exchange factor 7)
- Ebf1 (EBF transcription factor 1)
- Rgl1 (ral guanine nucleotide dissociation stimulator like 1)
- Cdk17 (cyclin-dependent kinase 17)
- Bcl2l11 (Bcl2-like 11)
- Kcnd3 (potassium voltage-gated channel subfamily D member 3)
- Usp9x (ubiquitin specific peptidase 9, X-linked)
- Dclk1 (doublecortin-like kinase 1)
- Fam8a1 (family with sequence similarity 8, member A1)
- Clasp2 (cytoplasmic linker associated protein 2)
- Rb1 (RB transcriptional corepressor 1)
- Nadk2 (NAD kinase 2, mitochondrial)
- Ifih1 (interferon induced with helicase C domain 1)
- Abhd17c (abhydrolase domain containing 17C, depalmitoylase)
- Mef2a (myocyte enhancer factor 2a)
- Iqsec3 (IQ motif and Sec7 domain ArfGEF 3)
- Bcorl1 (BCL6 co-repressor-like 1)
- Clic5 (CLIC family member 5)
- Otud7b (OTU deubiquitinase 7B)
- Rhoj (ras homolog family member J)
- Heyl (hes-related family bHLH transcription factor with YRPW motif-like)
- Plxna2 (plexin A2)
- Marchf3 (membrane associated ring-CH-type finger 3)
- Anks6 (ankyrin repeat and sterile alpha motif domain containing 6)
- Rbpj (recombination signal binding protein for immunoglobulin kappa J region)
- Shroom2 (shroom family member 2)
- Zfp655 (zinc finger protein 655)
- Nkd2 (NKD inhibitor of WNT signaling pathway 2)
- Rig1 (RNA sensor RIG-1)
- Fam117a (family with sequence similarity 117, member A)
- Selenot (selenoprotein T)
- Gtf2h1 (general transcription factor IIH subunit 1)

Predicted targets, score 90 to 100 (9):
Adam7 Adamts15 Atg10 Hspb7 Otor Rab35 Tox Usp32 Vezf1

microRNA: rno-miR-17-1-3p
